Relations of Homo sapiens SQSTM1 in MSigDB transcription factor motif sets, through Pathway Commons

SQSTM1 has its expression controlled by BACH1 [PMID 27393035]; FOXC1; FOXF2; FOXO1; FOXO3; FOXO4; JUN; MAFG [PMID 20452972, 32284348]; NFE2; NFE2L1; NFE2L2 [PMID 20452972, 27393035, 28125038, 31781319, 32111854, 32284348 and 1 more]; PAX4; TCF3.